Organism: Homo sapiens
Source: Rat Genome Database disease ontology annotations
Evidence codes: EXP inferred from experiment; IAGP association of genotype and phenotype; ISS sequence or structural similarity

Genes annotated directly (6):
- COL17A1 (collagen type XVII alpha 1 chain): IAGP from ClinVar PMID:10577906; IAGP from ClinVar PMID:11406649; IAGP from ClinVar PMID:12813757; 4 more | susceptibility, IAGP PMID:7550320
- ITGA6 (integrin subunit alpha 6): IAGP PMID:9185503
- ITGB4 (integrin subunit beta 4): EXP from CTD PMID:7545057
- LAMA3 (laminin subunit alpha 3): EXP from CTD PMID:12915477; IAGP from ClinVar; IAGP from ClinVar PMID:10366601; 3 more
- LAMB3 (laminin subunit beta 3): EXP from CTD; IAGP from ClinVar; IAGP from ClinVar PMID:10577906; 9 more | susceptibility, IAGP PMID:7698759
- LAMC2 (laminin subunit gamma 2): EXP from CTD; IAGP from ClinVar; IAGP from ClinVar PMID:11231327; 5 more | susceptibility, IAGP PMID:8012393

Further genes annotated to more specific terms (4):
- SLC2A1 (solute carrier family 2 member 1)
- PLEC (plectin)
- MYO6 (myosin VI)
- ITGA3 (integrin subunit alpha 3)

Disease: junctional epidermolysis bullosa
An epidermolysis bullosa that is characterized by recurrent blistering located in the lamina lucida of the basement membrane secondary to minor trauma, which can cause limited wounds, dehydration, electrolyte abnormalities, severe infection, among other issues, and has material basis in mutation in genes related to laminin 332, which strengthens the skin.
Identifier: DOID:3209
Synonyms: congenital junctional epidermolysis bullosa; epidermolysis bullosa junctionalis; epidermolysis bullosa progressiva; Herlitz's disease; Herlitz disease
Parent terms: is a epidermolysis bullosa
Child terms with annotated genes: junctional epidermolysis bullosa with pyloric atresia (4); junctional epidermolysis bullosa Herlitz type (5); junctional epidermolysis bullosa non-Herlitz type (5); Junctional Epidermolysis Bullosa 7, with Interstitial Lung Disease and Nephrotic Syndrome (1); Junctional Epidermolysis Bullosa 2C, Laryngoonychocutaneous (1)
